# negative regulation of protein serine/threonine kinase activity (GO:0071901)

Organism: Danio rerio
Source: FishEnrichr library GO Biological Process 2018
Set type: genes annotated to a Gene Ontology biological process

Genes (12):
- spry2 (sprouty RTK signaling antagonist 2)
- cdkn1ca (cyclin dependent kinase inhibitor 1Ca)
- cdkn1cb (cyclin dependent kinase inhibitor 1Cb)
- cdkn1bb (cyclin dependent kinase inhibitor 1Bb)
- inpp5ka (inositol polyphosphate-5-phosphatase Ka)
- pkib (protein kinase (cAMP-dependent, catalytic) inhibitor beta)
- cdk5rap1 (CDK5RAP1 mitochondrial tRNA methylthiotransferase)
- spry1 (sprouty homolog 1, antagonist of FGF signaling (Drosophila))
- spry4 (sprouty homolog 4 (Drosophila))
- cdkn1ba (cyclin dependent kinase inhibitor 1Ba)
- inpp5kb (inositol polyphosphate-5-phosphatase Kb)
- pkig (protein kinase (cAMP-dependent, catalytic) inhibitor gamma)
